Disease: arthrogryposis multiplex congenita-6
Species: Homo sapiens
Database: Alliance of Genome Resources disease annotations
Description: An arthrogryposis multiplex congenita characterized by congenital joint contractures, dysmorphic facial features, distal skeletal anomalies with clenched hands and clubfeet, and edema with fetal hydrops and that has material basis in homozygous or compound heterozygous mutation in the NEB gene on chromosome 2q23.
Identifier: DOID:0070336
Synonyms: AMC6
Parent terms: is a arthrogryposis multiplex congenita
Evidence codes: IAGP association of genotype and phenotype

Associated genes (1):
- NEB (nebulin): implicated, IAGP
